Organism: Mus musculus
Source: miEAA, miRBase Seed family mature

microRNAs (1):
- mmu-miR-1933-3p

microRNA set: CAGGACC
